Posterior amygdalar nucleus
Mus musculus, Enrichr library Allen Brain Atlas

Set type: genes expressed above or below the brain average in a brain structure
Resource: http://www.brain-map.org/

Up-regulated or higher (301):
4933427D14Rik, Abhd14b, Acvr2a, Adcy6, Adcy8, Adgrl2, Agtr1a, Ak2, Ak5, Akap3, Aldh6a1, Aloxe3, Ankle2, Ankmy2, Ankrd10, Ap2m1, Aplp1, Arhgap17, Armc10, Armc9, Arsa, Asb6, Ascc2, Atp5if1, Auts2,
Bhlhb9, Blcap, C10ORF35, C11ORF65, C4ORF26, C9ORF142, Ca12, Calhm5, Cbx5, Ccdc42, Cd163, Cd2ap, Cdc14b, Cdh16, Cdh4, Cdrt4, Chd2, Chrna7, Cmbl, Cmtm4, Col23a1, Col5a2, Colgalt1, Cops8, Cpne2,
Cpt1c, Crb1, Crim1, Csrnp2, Ddx39a, Ddx39b, Dennd1a, Dhcr7, Dhrs11, Dhrs4, Dmwd, Dnajb12, Dnajc16, Dner, Ecel1, Ednra, Eefsec, Efna3, Egln2, Eif4e3, Eps8l1, Erlin1, Esr1, Fam111a, Fam162a,
Fance, Fbln2, Fbxl6, Fem1a, Fibcd1, Fjx1, Foxd1, Foxl1, Foxo1, Fyco1, Gabrb1, Gas1, Gata2, Gdf1, Get4, Gfm2, Gmfb, Gmip, Gnb2, Gnpat, Gosr1, Gpr101, Gpr85, Gps2, Grhl1,
Grin3a, Grk3, Gstz1, Gtf2f2, Gucy2f, Hand1, Ppox, Hdgf, Hes7, Hinfp, Hmox2, Hnf1b, Hook3, Htr3a, Ift56, Ikbkb, Ikzf1, Il17d, Il2rg, Ilf2, Ilkap, Ints4, Ipo13, Irs2, Kcnc4,
Kcnv2, Kctd4, Kctd6, Kdm4b, KIAA1598, Lhx2, Lilra5, Lime1, Lman2l, Lpl, Lrrc25, Lrrc45, Lrrn2, Lypd1, Mael, Mapk3, Mapkapk2, Marcksl1, Mdp1, Meaf6, Mesp1, Mfsd2a, Mip, Mkln1, Morc3,
Moxd1, Mrps31, Mrps5, Psap, Myh11, Mylk3, Nanp, Ndufv3, Nectin1, Negr1, Neo1, Nfix, Nhsl1, Nle1, Nlrp2, Nr2f1, Ntf5, Nup160, Nvl, Oxtr, Pak3, Papola, Pcdh17, Pcdh18, Pcdh19,
Pcdh20, Pcdha4, Pcgf1, Pdcd4, Pde11a, Pde6a, Pde9a, Pdlim1, Pdlim5, Pea15a, Pex5, Phkb, Picalm, Pip5k1b, Pkhd1, Pkig, Plscr3, Ccn3, Plxnc1, Pnck, Popdc1, Ppm1g, Ppp1r7, Prkag2, Prkar1a,
Rax, Psd3, Psmc3, Ptpn1, Pttg1ip, Rab27a, Rag1, Ralgps2, Rapgef4, Rassf8, Rcan1, Rcl1, Rfx1, Riok3, Ripply3, Rmnd1, Rnf121, Rnpepl1, Rpa1, Rps6ka5, Rreb1, Rrs1, Rspo3, Rxfp3, Rxrg,
Sema4a, Sfswap, Siral2, Six1, Slc13a5, Slc16a14, Slc18a1, Slc19a1, Slc2a3, Slc2a9, Slc35f5, Slc43a1, Slc4a10, Slc5a3, Slc9a2, Slco3a1, Smoc1, Smpd4, Socs2, Son, Spem1, Spink8, Spns2, Ssr3, Sstr1,
Stc1, Stn1, Strc, Syt17, Taok1, Tars1, Tasp1, Tceal9, Tfcp2, Tfr2, Tgfbr1, Thbs3, Thra, Tmem179b, Tmem218, Tmem9, Tmlhe, Tnfrsf12a, Tnrc6c, Tomm6, Tox3, Traip, Trh, Trhr, Trim24,
Trpc4, Trpc7, Trpv1, Tspan13, Tspan33, Ttc14, Txlnb, Txndc11, Uhrf2, Unc5a, Unc5d, Upf1, Usp16, Usp24, Usp53, Uxs1, Vit, Vwa2, Washc1, Wnt1, Xpo7, Xrcc6, Zfp524, Zfyve21, Zhx2,
Zxdc

Down-regulated or lower (300):
Abca7, Abcb9, Acmsd, Acss2, Actl6a, Actr5, Adamtsl3, Adipor2, Adora3, Alpi, Ampd1, Ano10, Anxa5, Arhgap23, Arhgef10, Arhgef10l, Arhgef15, Asb10, Aspa, Avl9, Bean1, Bpifb2, Brs3, C12ORF65, C15ORF43,
C17ORF58, C17ORF67, C17ORF89, C2ORF44, C6ORF163, C8g, C9ORF69, C9orf72, Ca2, Carmil1, Cavin4, Cd209b, Cd3g, Cd82, Cdh18, Cdh20, Cdk5, Cdyl2, Chaf1b, Chchd1, Chd9, Chml, Chodl, Chtf18, Cldn11,
Clec5a, Clic4, Colec11, Coro6, Cpeb2, Cpm, Cryab, Crygs, Csrp1, Gip, Cubn, Cxcl3, Cyb5d1, Cyp24a1, CYP2F1, Dach2, Dck, Dcun1d4, Ddr1, DEFB116, Deptor, Dgki, Dkk4, Drd5, Dscam,
Dscc1, Eci1, Edn1, Efhc2, Enpep, Ephb1, Ergic2, Ermp1, Ern1, ERVFRD-1, Fa2h, Fam170a, Fam78b, Fcna, Fgd5, Fgf16, Fgf18, Fhdc1, Fhod3, Fmnl3, Fmo3, Fn3k, Fndc5, Frmd4b, Fut4,
Fut9, G6pdx, Galnt13, Gatm, Gemin6, Gipc2, Gpc2, Gpr179, Gpx2, Gramd2b, Gsr, H1f3, H1f6, Hcn2, Hcn3, Hjv, Il6st, Immt, Inpp4b, Inpp5a, Insl6, Itga3, Itga5, Kat5, Kcnip4,
Kcnj10, Kcnj8, Kcnrg, Kif13a, Kirrel1, Klhl1, Klhl29, Klk6, Krt71, Letm2, Lgi3, Lims1, Lin54, Lipf, Llgl1, LOC100507656, LOC101929327, Lpar1, Lpar6, Lrrc10b, Lrrc8c, Ltc4s, Luzp2, Map2k6, Mapk11,
Marveld3, Med21, Mefv, Metrn, Mgat5, MGC50722, Minpp1, Mipol1, Mobp, Mog, Mrps11, Msh5, Msi1, Mag, Myo10, Ndrg1, Ndufb5, Nhs, Nif3l1, Nipal4, Nol7, Npc1, Nphs1, Nsmaf, Ntrk1,
Nxph4, Odam, Opalin, Or4k5, Or4n5, Or52i2, OR5J2, Padi2, Panx1, Pappa, Paqr5, Paqr6, Paqr7, Parvb, Patl2, Pcbd2, Pcdhb11, Pcdhb8, PCDHGB3, Pdcl3, Pde8a, Pdzd7, Pepd, Phactr4, Phospho1,
Pkd2l1, Pkd2l2, Plbd2, Plcb4, Plch1, Plcl1, Plcxd2, Plekhg3, Plekhh1, Plxnb3, Pola1, Ppp1r14a, Pptc7, Prdx1, Mbp, Prss22, Psat1, Psmb9, Ptchd1, Ptgds, Ptgfr, Pudp, Pmp22, Qdpr, Rab31,
Ralb, Rasa4, Rasal3, Rasgrp2, Rbpjl, REG1B, Reg3a, Rel, Rhbdl2, Rinl, Rnf152, Rtkn2, Scn1a, Scn4b, Sdsl, Sema6d, Sema7a, Sephs1, Septin4, Sh3bgrl2, Shcbp1, Slc12a2, Slc22a2, Slc25a39, Slc5a8,
Slc61a1, Slc7a10, Snx6, Sox13, Spast, Spesp1, Spn, Spry4, Spsb1, Srl, Stat2, Steap2, Stil, Stk33, Stxbp3, Suox, Tbc1d10c, Tcirg1, Tifa, Timm23, Tjp2, Tmem247, TNFRSF10A, Tnfsf8, Tonsl,
Trim16, Trim59, TRIM6-TRIM34, Trim66, Trmu, Trp53i13, Tsc22d3, Tshz2, Ttf2, Ttll10, Ttyh2, Tubal3, Tubb4a, Ugt8a, Urod, Vcl, Vps13c, Wbp2nl, Wnt6, Zan, Zfp1, Zfp182, Zfp521, ZNF519, ZNF707
